Organism: Mus musculus
Source: miRecords validated targets

Validated targets (1):
- Dlx5 (distal-less homeobox 5): PMID 19454767

microRNA: mmu-miR-200a
